# EXT2

Organism: Homo sapiens
Source: miEAA, miRTarBase mature

microRNAs (17):
hsa-miR-548x-5p, hsa-miR-6753-5p, hsa-miR-4436b-3p, hsa-miR-7843-5p, hsa-miR-548aj-5p, hsa-miR-6837-5p, hsa-miR-4685-5p, hsa-miR-26b-5p, hsa-miR-4709-3p, hsa-miR-548p, hsa-miR-34a-5p, hsa-miR-3185, hsa-miR-6735-5p, hsa-miR-6879-5p, hsa-miR-4632-5p, hsa-miR-548g-5p, hsa-miR-548f-5p
